Compound: CHEMBL47203
Species: Homo sapiens
Database: DSigDB
Evidence: kinase inhibitor profiling, Roche panel

Targets (9):
- ABL1 (ABL proto-oncogene 1, non-receptor tyrosine kinase): Ki 3.98107 nM
- BTK (Bruton tyrosine kinase): Ki 0.794328 nM
- ERBB2 (erb-b2 receptor tyrosine kinase 2): Ki 12.5893 nM
- ERBB4 (erb-b2 receptor tyrosine kinase 4): Ki 7.94328 nM
- FGFR1 (fibroblast growth factor receptor 1): Ki 10.0 nM
- FLT3 (fms related receptor tyrosine kinase 3): Ki 1.58489 nM
- PTK6 (protein tyrosine kinase 6): Ki 3.16228 nM
- RET (ret proto-oncogene): Ki 7.94328 nM
- SRMS (src-related kinase lacking C-terminal regulatory tyrosine and N-terminal myristylation sites): Ki 6.30957 nM
